Organism: Drosophila melanogaster
Source: Gene Ontology annotations (part 4 of 6)
Aspect: molecular function
Further genes annotated only to more specific terms: 1157
Evidence codes: IPI physical interaction; ISS sequence or structural similarity

Genes annotated directly, continued:
- Pbp45 (PSEA-binding protein 45kD): enables, IPI with Pbp49 PMID:18948103; IPI with Pbp95 PMID:19556241
- in: enables, IPI with fy PMID:25072625; IPI with frtz PMID:25072625
- Jheh1: enables, IPI with Pvr, Cpr, Jheh2, Gp93 PMID:30917324
- ctp: enables, IPI with geminin PMID:14605208; IPI with insv PMID:14605208; IPI with spn-F PMID:26092846; IPI with insv PMID:37061542; 6 more
- trsn: enables, IPI with Trax PMID:14605208; IPI with Trax PMID:21552261; IPI with Trax PMID:38944040
- l(3)mbt: enables, IPI with E2f1 PMID:17517653
- Lsd-2: enables, IPI with klar PMID:16051169
- Atg8a: enables, IPI with TP53INP PMID:14605208; IPI with Atg7 PMID:23873149; IPI with TP53INP PMID:37061542; IPI with Atg7 PMID:38944040
- stan: enables, IPI with fz PMID:18555784
- Srp9: enables, IPI with Srp14 PMID:37061542; IPI with Srp14 PMID:38944040
- Obp19d: enables, IPI with Nca PMID:37061542
- PolA1: enables, IPI with Dpit47 PMID:11493638
- mei-P26: enables, IPI with AGO1 PMID:18528333
- His2A:CG33838: enables, IPI with cid PMID:17676993
- Msp300: enables, IPI with klar PMID:22927463
- Tctp: enables, IPI with Rheb PMID:17301792; IPI with Rheb PMID:36435842; IPI with sau PMID:36435842
- CG30447: enables, IPI with Nup50 PMID:38944040
- Snx1: enables, IPI with Snx6 PMID:14605208; IPI with Snx6 PMID:38944040
- Arpc5: enables, IPI with Arpc4 PMID:14605208; IPI with Arpc4 PMID:19079254; IPI with Arpc4 PMID:38944040
- Ino80: enables, IPI with pho PMID:16618800; IPI with pho (occurs in nucleus) PMID:16618800
- tll: enables, IPI with sbb PMID:17503969
- CG30349 (uncharacterized protein): enables, IPI with CG9300 PMID:37061542; IPI with CG9300 PMID:38944040
- Pop2: enables, IPI with gw PMID:21981923; IPI with Not1 PMID:22977175; IPI with twin PMID:22977175; IPI with twin PMID:25294943; 5 more
- Ist1: enables, IPI with Chmp1 PMID:37061542; IPI with Chmp1 PMID:38944040
- Trs31 (TRAPP subunit 31): enables, IPI with Trs20 PMID:14605208; IPI with Bet3 PMID:37061542; IPI with Trs20 PMID:37061542
- REG: enables, IPI with CG14480 PMID:38944040
- Uev1A: enables, IPI with CG3473 PMID:37061542
- Bap60 (Brahma associated protein 60kD): enables, IPI with mor PMID:10809665; IPI with UniProtKB:O96757 PMID:12767830; IPI with akirin PMID:25180232
- Fadd (Fas-associated death domain): enables, IPI with Dredd PMID:10934188; IPI with Myd88 PMID:11606776; IPI with imd PMID:12433364
- TfIIA-S-2: enables, IPI with TfIIA-L PMID:14605208; IPI with TfIIA-L PMID:37061542
- Rm62: enables, IPI with Fmr1 PMID:12368261
- comr: enables, IPI with topi PMID:15084455; IPI with tomb PMID:17360778
- Fsn: enables, IPI with SkpA PMID:14605208; IPI with SkpB PMID:14605208; IPI with SkpA PMID:15575970; IPI with SkpB PMID:15575970; 4 more
- Rev1: enables, IPI with PolH PMID:18242152
- Ntf-2r: enables, IPI with Ntf-2 PMID:37061542
- Rpt6: enables, IPI with Atg6 PMID:14605208; IPI with ERR PMID:14605208; IPI with Prosalpha2 PMID:19079254; IPI with ERR PMID:37061542; 1 more
- Nph: enables, IPI with Nlp PMID:38944040
- CG5026: enables, IPI with Mtmr6 PMID:37061542; IPI with Mtmr6 PMID:38944040
- eIF3m: enables, IPI with eIF3f1 PMID:37061542; IPI with eIF3f1 PMID:38944040
- Mtr3 (Mtr3): enables, IPI with Csl4 PMID:14605208; IPI with Uro PMID:37061542; IPI with Csl4 PMID:37061542; IPI with Csl4 PMID:38944040
- su(w[a]): enables, IPI with Bug22 PMID:14605208; IPI with Bug22 PMID:38944040
- Rab9: enables, IPI with GM130 PMID:25453831
- Dlish: enables, IPI with dachs PMID:27692068
- tacc: enables, IPI with msps PMID:11433296
- SAK: enables, IPI with slmb PMID:20852615; IPI with asl PMID:20852615; IPI with slmb PMID:23000383; IPI with asl PMID:23000383; 2 more
- Lkb1: enables, IPI with Wdfy2 PMID:29084199
- arr: enables, IPI with Axn PMID:27138857
- Ddrgk1: enables, IPI with Ufl1 PMID:14605208; IPI with Ufl1 PMID:37061542; IPI with Ufl1 PMID:38944040
- DnaJ-1: enables, IPI with Mlf PMID:28742844
- SuUR: enables, IPI with Rif1 PMID:30277458
- MED27: enables, IPI with MED6 PMID:12021283
- Mis12: enables, IPI with Nnf1a PMID:26911623; IPI with Nnf1a PMID:37061542; IPI with Nnf1b PMID:37061542; IPI with Nnf1a PMID:38944040; 1 more
- His2B:CG33872: enables, IPI with UniProtKB:O15265 PMID:20634802
- cid: enables, IPI with Caf1-55 PMID:16601098; IPI with UniProtKB:P84051 PMID:17676993
- sicily: enables, IPI with Hsp83, ND-42 PMID:23509070; IPI with ND-30 PMID:23509070
- CtBP: enables, IPI with sna PMID:14605208; IPI with kni PMID:14605208; IPI with brk PMID:14605208; IPI with kni PMID:17972097; 7 more
- pim: enables, IPI with thr PMID:11581162
- CG31365: enables, IPI with Cp190 PMID:34830280
- RfC4: enables, IPI with RfC3 PMID:14605208; IPI with RfC38 PMID:20353594; IPI with CG8142 PMID:20353594; IPI with RfC38 PMID:38944040; 2 more
- thr: enables, IPI with pim PMID:11581162; IPI with Sse PMID:11581162
- Lac: enables, IPI with CG6959 PMID:23827685
- sina: enables, IPI with phyl PMID:11032805; IPI with ebi PMID:11032805; IPI with ttk PMID:12215542; IPI with phyl PMID:12215542; 7 more
- CG11309: enables, IPI with CG5707 PMID:37061542; IPI with CG5707 PMID:38944040
- flw: enables, IPI with Nop17l PMID:17007873
- Rpn11 (Regulatory particle non-ATPase 11): enables, IPI with Rpn8 PMID:14605208; IPI with Rpn8 PMID:19079254; IPI with Rpn8 PMID:38944040
- topi: enables, IPI with comr PMID:15084455
- Egfr: enables, IPI with ec PMID:12835389; IPI with kek1 PMID:12900463; IPI with spi PMID:20723758; IPI with drk PMID:21340027; 3 more
- galla-2 (galla-2): enables, IPI with Ciao1 PMID:14605208; IPI with Ciao1 PMID:19079254; IPI with Ciao1 PMID:38944040
- Su(var)3-7: enables, IPI with Su(var)205 PMID:9311988
- MED18 (Mediator complex subunit 18): enables, IPI with MED6 PMID:12021283; IPI with MED20 PMID:14605208; IPI with MED20 PMID:37061542; IPI with MED20 PMID:38944040
- His2A:CG31618 (histone H2A): enables, IPI with cid PMID:17676993
- MED20: enables, IPI with MED6 PMID:12021283; IPI with MED17 (occurs in mediator complex) PMID:12021283; IPI with MED4 PMID:12021283; IPI with MED18 PMID:14605208; 4 more
- sip3: enables, IPI with UniProtKB:Q2XVY7 PMID:17170702
- Synd: enables, IPI with scra PMID:23926047
- zormin: enables, IPI with rols PMID:16699917
- CG15458: enables, IPI with CG10209 PMID:14605208
- Elys: enables, IPI with piwi PMID:28472469
- sdt: enables, IPI with par-6 PMID:15140881
- CG5597: enables, IPI with nrm PMID:23827685
- His2A:CG33835: enables, IPI with cid PMID:17676993
- Nse4: enables, IPI with MAGE PMID:14605208; IPI with MAGE PMID:37061542
- Pp2A-29B: enables, IPI with wdb PMID:37061542; IPI with PXo PMID:37138087; IPI with wdb PMID:38944040
- orb: enables, IPI with bru1 PMID:12538512; IPI with BicC PMID:12538512
- Nadk1a: enables, IPI with Nadk1b PMID:14605208; IPI with CG18371 PMID:37061542; IPI with Nadk1b PMID:37061542; IPI with Grx5 PMID:37061542; 1 more
- Bro: enables, IPI with run PMID:14605208
- nxf2: enables, IPI with Nxt1, Panx PMID:31219034; IPI with Panx PMID:31219034; IPI with Nxt1, piwi, Panx PMID:31368590; IPI with Nxt1, piwi, Panx PMID:31384064; 4 more
- HP1b: enables, IPI with UniProtKB:Q8SXJ5 PMID:30995488; IPI with cav PMID:37061542
- D: enables, IPI with CG44251 PMID:37061542; IPI with CG32846 PMID:37061542; IPI with CG5674 PMID:37061542
- Clk: enables, IPI with nej PMID:17635913; IPI with cyc PMID:19376119; IPI with CkIIalpha PMID:24013921; IPI with cyc PMID:30995488; 1 more
- CycB3: enables, IPI with Cdk1 PMID:38944040; IPI with Cdk1 PMID:9851980
- CG31142: enables, IPI with CG13175 PMID:38944040
- Mhc: enables, IPI with Acp65Aa PMID:38944040
- Hr39: enables, IPI with UniProtKB:O96757 PMID:12767830; IPI with rig PMID:14645129
- Art8: enables, IPI with Ntmt PMID:14605208; IPI with Ntmt PMID:38944040
- His2B:CG33880: enables, IPI with UniProtKB:O15265 PMID:20634802
- Snx6: enables, IPI with Snx1 PMID:14605208; IPI with Snx1 PMID:38944040
- Cul5 (Cullin 5): enables, IPI with gus PMID:20123973
- CG32486: enables, IPI with Ubc4 PMID:37061542; IPI with Ubc4 PMID:38944040
- Pym: enables, IPI with mago PMID:12483225; IPI with tsu PMID:12483225; IPI with mago PMID:14968132; IPI with tsu PMID:14968132
- CkIIalpha: enables, IPI with E(spl)m8-HLH PMID:11208814; IPI with CkIIalpha-i1 PMID:11827180; IPI with CkIIbeta PMID:12446764; IPI with Fmr1 PMID:12446764; 5 more
- Atg5: enables, IPI with Atg16 PMID:14605208; IPI with Atg16 PMID:38944040
- htt: enables, IPI with Hap40 PMID:35853002
- polybromo: enables, IPI with mor PMID:18259215; IPI with mor PMID:19541607; IPI with BEAF-32 PMID:36029240
- eIF4E7 (eukaryotic translation initiation factor 4E7): enables, IPI with Thor PMID:15804566
- Ten-a: enables, IPI with Ten-m PMID:22425994; IPI with Ten-m PMID:22426000
- Sos: enables, IPI with drk PMID:35952612; IPI with drk PMID:7781603; IPI with drk PMID:8462098; IPI with drk PMID:9178769
- LSm7 (Like Sm 7): enables, IPI with CG17768 PMID:14605208; IPI with SmE PMID:14605208; IPI with CG6610 PMID:14605208; IPI with CG17768 PMID:20353594; 8 more
- hbs: enables, IPI with rst PMID:23827685; IPI with rst PMID:24485456
- TER94: enables, IPI with papi PMID:21447556; IPI with Ptp52F PMID:24550005; IPI with Gint3 PMID:25369031; IPI with Npl4 PMID:26471729
- BCAS2: enables, IPI with Cdc5 PMID:14605208; IPI with Cdc5 PMID:38944040
- Pvr (PDGF- and VEGF-receptor related): enables, IPI with Crk PMID:15457211; IPI with Cpr, Jheh1, Jheh2, Gp93 PMID:30917324
- Abl: enables, IPI with Lar PMID:10069336; IPI with ena PMID:10220404; IPI with Abi PMID:10498863; IPI with dsh PMID:20837657; 1 more
- Nup93-1: enables, IPI with Nup154 PMID:22718353; IPI with Pc, E(z) PMID:31784359
- Rab21 (Rab21): enables, IPI with Sbf PMID:22648168
- Nca: enables, IPI with Obp19d PMID:37061542; IPI with CG42635 PMID:37061542; IPI with CG13510 PMID:37061542
- Septin2: enables, IPI with sip2 PMID:11884525
- Hsp23: enables, IPI with Hsp26 PMID:38944040
- Wnt4: enables, IPI with fj PMID:15986451
- GstD6: enables, IPI with GstD4 PMID:14605208; IPI with GstD4 PMID:19079254
- Rbsn-5: enables, IPI with Vps45 PMID:18685079; IPI with Vps45 PMID:38944040
- Acp65Aa (Adult cuticle protein 65Aa): enables, IPI with Mhc PMID:38944040
- Phb2: enables, IPI with Phb1 PMID:35115400; IPI with dind PMID:35115400
- Nap1: enables, IPI with Cyfip PMID:15269173
- TSG101: enables, IPI with Vps28 PMID:15728719
- Polr2J: enables, IPI with Polr2C PMID:14605208; IPI with Polr2C PMID:37061542
- futsch: enables, IPI with Fmr1 PMID:11733059
- vers: enables, IPI with Odj PMID:14605208; IPI with ssp PMID:14605208; IPI with ssp PMID:38944040
- SCAR: enables, IPI with Cip4 PMID:23424199; IPI with HSPC300 PMID:24439376; IPI with UniProtKB:B1Q236, Hem, HSPC300, Cyfip PMID:24439377; IPI with HSPC300 PMID:38944040
- CG10086 (uncharacterized protein): enables, IPI with MED19 PMID:14605208; IPI with MED19 PMID:37061542
- Desat1: enables, IPI with snz PMID:31422916
- CG15717: enables, IPI with Dera PMID:14605208; IPI with Dera PMID:38944040
- mesh: enables, IPI with Ssk PMID:22854041; IPI with Tsp2A PMID:26848177
- Hex-A: enables, IPI with Drat PMID:37061542
- Cpsf100: enables, IPI with Sym PMID:19450530
- CG15211: enables, IPI with EndoB PMID:37061542
- EndoB (Endophilin B): enables, IPI with CG15211 PMID:37061542
- CG12708: enables, IPI with P32 PMID:14605208; IPI with trbl PMID:14605208; IPI with P32 PMID:37061542
- RpLP1: enables, IPI with RpLP0 PMID:14605208
- faf: enables, IPI with vas PMID:14588248
- His4:CG33883: enables, IPI with asf1 PMID:10591219; IPI with UniProtKB:Q92831 PMID:16322561; IPI with UniProtKB:Q92831 PMID:16415179; IPI with UniProtKB:O94267 PMID:18579787
- His4:CG33901: enables, IPI with asf1 PMID:10591219; IPI with UniProtKB:Q92831 PMID:16322561; IPI with UniProtKB:Q92831 PMID:16415179; IPI with UniProtKB:O94267 PMID:18579787
- WASp: enables, IPI with Abi PMID:12900458; IPI with Vrp1 PMID:14605208; IPI with nwk PMID:14980202; IPI with Vrp1 PMID:38944040
- sog: enables, IPI with vkg PMID:18701888
- chic: enables, IPI with ena PMID:10220404; IPI with Rac1 PMID:15242648; IPI with Diap1 PMID:15242648; IPI with dia PMID:19279137
- l(3)05822: enables, IPI with EndoA PMID:14605208
- Pp1-13C: enables, IPI with Nop17l PMID:17007873
- egg: enables, IPI with UniProtKB:Q8MRI3 PMID:14605208; IPI with Pof PMID:17652514; IPI with UniProtKB:Q8MRI3 PMID:38944040
- tou: enables, IPI with Iswi PMID:16141224; IPI with Chi PMID:16141224
- lwr: enables, IPI with UniProtKB:O96757 PMID:12767830; IPI with z PMID:14605208; IPI with p53 PMID:15575970; IPI with DIP1 PMID:37061542
- Caf1-55: enables, IPI with E(z) (occurs in ESC/E(Z) complex) PMID:11124122; IPI with esc (occurs in ESC/E(Z) complex) PMID:11124122; IPI with HDAC1 (occurs in ESC/E(Z) complex) PMID:11124122; IPI with asf1 PMID:11533245; 11 more
- Sh: enables, IPI with dlg1 PMID:11937021; IPI with dlg1 PMID:17666528
- Cp190 (Centrosomal protein 190kD): enables, IPI with su(Hw) PMID:15574329; IPI with su(Hw) (occurs in nucleus) PMID:15574329; IPI with mod(mdg4) PMID:15574329; IPI with UniProtKB:Q8TA44 PMID:17805343; 18 more
- Lerp: enables, IPI with Gga PMID:15664992
- l(2)34Fd: enables, IPI with Aatf PMID:14605208; IPI with Aatf PMID:38944040
- Prosalpha5: enables, IPI with Prosalpha4 PMID:37061542; IPI with Prosalpha4 PMID:38944040
- His4:CG33907 (histone H4): enables, IPI with asf1 PMID:10591219; IPI with UniProtKB:Q92831 PMID:16322561; IPI with UniProtKB:Q92831 PMID:16415179; IPI with UniProtKB:O94267 PMID:18579787
- tor: enables, IPI with csw (part of torso signaling pathway) PMID:9885560
- Rae1 (Rae1): enables, IPI with Nup98-96 PMID:28554770
- sbb: enables, IPI with tll PMID:17503969; IPI with gro PMID:17571073
- Mfap1: enables, IPI with Prp38 PMID:14605208; IPI with Prp38 PMID:18765666; IPI with Prp38 PMID:38944040
- Pp1alpha-96A: enables, IPI with Nop17l PMID:14605208; IPI with NiPp1 PMID:14605208; IPI with Nop17l PMID:17007873; IPI with NiPp1 PMID:17007873
- CG9040: enables, IPI with CG10209 PMID:14605208; IPI with UniProtKB:Q6NMX3 PMID:37061542
- apt: enables, IPI with bru1 PMID:10021333; IPI with UniProtKB:O18409 PMID:10021333; IPI with mbf1 PMID:12506002
- Prosalpha2: enables, IPI with Rpt6 PMID:19079254; IPI with Prosalpha3 PMID:19079254; IPI with Prosbeta4 PMID:19079254; IPI with Prosbeta7 PMID:19079254; 6 more
- Tap42: enables, IPI with mts PMID:37061542; IPI with mts PMID:38944040
- TfIIA-L: enables, IPI with TfIIA-S PMID:14605208; IPI with TfIIA-S-2 PMID:14605208; IPI with TfIIA-S PMID:37061542; IPI with TfIIA-S-2 PMID:37061542; 1 more
- mRpL46: enables, IPI with mRpL40 PMID:14605208; IPI with mRpL40 PMID:38944040
- lsn (larsen): enables, IPI with Vps25 PMID:14605208
- Chrac-16: enables, IPI with Chrac-14 PMID:10856248; IPI with Chrac-14 PMID:14605208; IPI with Chrac-14 PMID:30995488; IPI with Chrac-14 PMID:38944040
- CycB: enables, IPI with Rlip PMID:12775724
- Top2: enables, IPI with ph-p PMID:11172718; IPI with barr PMID:11172718
- Ada2a: enables, IPI with UniProtKB:O76216 PMID:12482983
- Hr78: enables, IPI with E(spl)m8-HLH PMID:30995488
- Arc2 (Activity-regulated cytoskeleton associated protein 2): enables, IPI with Arc1 PMID:37061542; IPI with Arc1 PMID:38944040
- Gld2: enables, IPI with eIF4E1 PMID:18780789; IPI with Fmr1 PMID:18780789
- mwh: enables, IPI with cmb PMID:25207969
- alc: enables, IPI with CG14879 PMID:37061542
- His3:CG33806: enables, IPI with asf1 PMID:10591219; IPI with UniProtKB:Q92831 PMID:16322561; IPI with UniProtKB:Q92831 PMID:16415179; IPI with Scm PMID:17932512; 3 more
- Ran (Ran): enables, IPI with tamo PMID:12653959; IPI with cno PMID:22024168
- Trmt112: enables, IPI with MED8 PMID:14605208; IPI with Mettl5 PMID:32350990; IPI with MED8 PMID:37061542
- CCDC53: enables, IPI with CG5446 PMID:37061542; IPI with CG5446 PMID:38944040
- His2B:CG33904: enables, IPI with UniProtKB:O15265 PMID:20634802
- Ocrl: enables, IPI with CG42271 PMID:38944040
- PGRP-SD (Peptidoglycan recognition protein SD): enables, IPI with GNBP1 PMID:18697931
- snz: enables, IPI with Gel, Desat1, zip, bgm PMID:31422916
- krz: enables, IPI with rl PMID:20802461; IPI with cact PMID:20802461
- Sas-6: enables, IPI with Sas-4 PMID:21694707; IPI with Gorab PMID:29892014; IPI with Gorab PMID:33704067
- Rab19: enables, IPI with GCC88, Golgin97 PMID:19001129; IPI with plx PMID:25453831
- CG17768: enables, IPI with LSm7 PMID:14605208; IPI with CG2021 PMID:14605208; IPI with LSm7 PMID:20353594; IPI with CG2021 PMID:20353594; 2 more
- dome: enables, IPI with et PMID:20689801; IPI with wdp PMID:25923769
- Ten-m: enables, IPI with cher PMID:21857973; IPI with Ten-a PMID:22425994; IPI with Nlg2 PMID:22426000; IPI with Ten-a PMID:22426000; 1 more
- Ssrp: enables, IPI with Trl PMID:12815073; IPI with Su(var)205 PMID:20889714
- Pex3: enables, IPI with UniProtKB:H0RND5 PMID:37061542
- E(spl)mdelta-HLH: enables, IPI with gro PMID:14605208; IPI with Cdc37 PMID:15575970; IPI with gro PMID:30995488; IPI with Cdc37 PMID:37061542; 1 more
- Rbbp5: enables, IPI with ash2 PMID:21694722; IPI with ash2 PMID:37061542; IPI with ash2 PMID:38944040
- ncm: enables, IPI with CG7483 PMID:22961380
- U2A: enables, IPI with snf PMID:37061542; IPI with snf PMID:38944040
- His3:CG33821 (histone H3): enables, IPI with asf1 PMID:10591219; IPI with UniProtKB:Q92831 PMID:16322561; IPI with UniProtKB:Q92831 PMID:16415179; IPI with Scm PMID:17932512; 3 more
- row: enables, IPI with woc PMID:18981478; IPI with HP1c PMID:18981478; IPI with HP1c PMID:19352434
- Spt5: enables, IPI with spt4 PMID:20534440; IPI with spt4 PMID:38944040
- ash2: enables, IPI with sktl (occurs in embryo) PMID:15280236; IPI with Kdm5 PMID:17311883; IPI with Rbbp5 PMID:21694722; IPI with Rbbp5 PMID:37061542; 1 more
- Dhfr: enables, IPI with vg PMID:14526388
- mbo: enables, IPI with tamo PMID:12653959; IPI with emb PMID:14638854; IPI with Nup214 PMID:14638854; IPI with emb, Nup214 PMID:17032737
- Sry-delta: enables, IPI with BEAF-32 PMID:30995488; IPI with BEAF-32 PMID:36029240; IPI with BEAF-32 PMID:38944040
- Tsp2A: enables, IPI with mesh, Ssk PMID:26848177
- spt4: enables, IPI with Spt5 PMID:20534440; IPI with Spt5 PMID:38944040
- Vps25: enables, IPI with lsn PMID:14605208
- Pif2: enables, IPI with Eip63E PMID:12782278
- Polr1D: enables, IPI with Polr1C PMID:14605208
- Nup358: enables, IPI with Hsp83 PMID:27979731; IPI with piwi PMID:29735528
- Ufl1: enables, IPI with Ddrgk1 PMID:14605208; IPI with Ddrgk1 PMID:37061542; IPI with Ddrgk1 PMID:38944040
- Csl4: enables, IPI with Mtr3 PMID:14605208; IPI with Mtr3 PMID:37061542; IPI with Mtr3 PMID:38944040
- Arl8: enables, IPI with Rilpl PMID:30115618; IPI with unc-104 PMID:30174114
- Mau2: enables, IPI with Nipped-B PMID:16802858
- Ance: enables, IPI with UniProtKB:P01019 PMID:23082758; IPI with UniProtKB:P01042 PMID:23082758
- Syx1A: enables, IPI with alphaSnap PMID:14605208; IPI with alphaSnap PMID:16603075; IPI with Syb PMID:19079254; IPI with alphaSnap PMID:19079254; 5 more
- Mrgn1 (Mahogunin ring finger 1): enables, IPI with dsd PMID:34235405
- maca (maca): enables, IPI with UniProtKB:D5SHU5 PMID:37061542
- Cdc45: enables, IPI with Mcm10 PMID:12808023
- Dcp-1: enables, IPI with Diap1 PMID:10481910
- Dp: enables, IPI with Rbf (occurs in transcription repressor complex) PMID:15479636; IPI with Rbf (occurs in transcription repressor complex) PMID:15545624; IPI with Rbf PMID:8675008
- mip130: enables, IPI with E2f2 (occurs in transcription repressor complex) PMID:15479636; IPI with E2f2 (occurs in transcription repressor complex) PMID:15545624
- dpr9: enables, IPI with DIP-beta PMID:23827685; IPI with cDIP PMID:23827685
- His1:CG33846: enables, IPI with Su(var)205 PMID:23559249; IPI with Su(var)3-9 PMID:23559249
- spas: enables, IPI with atl PMID:19341724
- His2A:CG33841: enables, IPI with cid PMID:17676993
- Vps26: enables, IPI with iPLA2-VIA PMID:29909971
- EMC2A: enables, IPI with EMC8-9 PMID:38944040
- Prosbeta4: enables, IPI with Prosalpha2 PMID:19079254; IPI with Prosalpha2 PMID:38944040
- CG11695: enables, IPI with CG4766 PMID:14605208; IPI with CG4766 PMID:37061542
- sinu (sinuous): enables, IPI with UniProtKB:O96757 PMID:12767830
- trbl: enables, IPI with CG12708 PMID:14605208
- Hsc70-4: enables, IPI with UniProtKB:O96757 PMID:12767830
- frtz: enables, IPI with in PMID:25072625
- SF2: enables, IPI with tra2 PMID:8124712
- Acn: enables, IPI with cass PMID:19387494; IPI with UniProtKB:Q15287-1 PMID:22388736
- Fnta (Farnesyl transferase alpha subunit): enables, IPI with CG14717 PMID:37061542
- dpr5: enables, IPI with cDIP PMID:23827685; IPI with DIP-theta PMID:23827685; IPI with dpr6 PMID:23827685
- dpr20: enables, IPI with DIP-epsilon PMID:23827685; IPI with DIP-zeta PMID:23827685
- Vps45: enables, IPI with Rbsn-5 PMID:18685079; IPI with Rbsn-5 PMID:38944040
- robl22E: enables, IPI with CG31275 PMID:14605208
- CG5577 (uncharacterized protein): enables, IPI with CG5567 PMID:37061542; IPI with CG5567 PMID:38944040
- Brca2: enables, IPI with spn-A PMID:17822964
- Tak1: enables, IPI with S6k PMID:23532117
- Rpn5: enables, IPI with Rpn9 PMID:14605208; IPI with Rpn9 PMID:19079254; IPI with Rpn9 PMID:38944040
- Vps33B: enables, IPI with Vps16B PMID:21282466
- PSMG1: enables, IPI with CG12321 PMID:37061542; IPI with CG12321 PMID:38944040
- Rrp46: enables, IPI with Rrp40 PMID:38944040
- PICK1: enables, IPI with ICA69 PMID:14605208; IPI with ICA69 PMID:23630454
- Lasp: enables, IPI with Actn PMID:25113030
- Actn: enables, IPI with rols PMID:16699917; IPI with Lasp PMID:25113030
- NC2alpha: enables, IPI with NC2beta PMID:11062130; IPI with NC2beta PMID:30995488
- DIP-alpha: enables, IPI with dpr6 PMID:23827685; IPI with dpr10 PMID:23827685
- Akt: enables, IPI with Phlpp PMID:15808505; IPI with slmb PMID:24068890; IPI with slmb PMID:24413555
- Nup44A: enables, IPI with Wdr24 PMID:27166823; IPI with Wdr24 PMID:38944040
- CG2017: enables, IPI with MED19 PMID:37061542; IPI with MED19 PMID:38944040
- Mi-2: enables, IPI with CDK2AP1 (occurs in nucleus) PMID:14605208; IPI with simj PMID:15695365; IPI with MEP-1 PMID:19165147; IPI with MEP-1 (occurs in nucleus) PMID:19165147; 3 more
- asl: enables, IPI with SAK PMID:20852615; IPI with Sas-4 PMID:20852615; IPI with Sas-4 PMID:21694707; IPI with SAK PMID:23000383; 2 more
- Cpr72Ea: enables, IPI with hale PMID:14605208
- Bin1: enables, IPI with Trl PMID:11256608; IPI with bcd PMID:11455422; IPI with E(z) (occurs in ESC/E(Z) complex) PMID:12039038; IPI with UniProtKB:P07274 PMID:9082982; 1 more
- trc: enables, IPI with fry PMID:15591127; IPI with Mob2 PMID:15975907; IPI with mats PMID:15975907
- Prosbeta2: enables, IPI with Prosbeta3 PMID:19079254; IPI with Prosbeta3 PMID:38944040
- Cip4: enables, IPI with dia, SCAR PMID:23424199
- rl: enables, IPI with UniProtKB:Q24496 PMID:16763554; IPI with cic PMID:17255944; IPI with UniProtKB:P32121 PMID:20802461; IPI with krz PMID:20802461
- Lrrk: enables, IPI with futsch PMID:21159966
- Orai: enables, IPI with Stim PMID:16921385; IPI with Stim PMID:18820677
- E(spl)m5-HLH: enables, IPI with gro PMID:14605208; IPI with gro PMID:9371806
- Nup160: enables, IPI with Nup98-96 PMID:19197064
- CG4854: enables, IPI with mri PMID:14605208; IPI with p53 PMID:30995488; IPI with mri PMID:38944040; IPI with p53 PMID:38944040
- His4:CG31611 (histone H4): enables, IPI with asf1 PMID:10591219; IPI with UniProtKB:Q92831 PMID:16322561; IPI with UniProtKB:Q92831 PMID:16415179; IPI with UniProtKB:O94267 PMID:18579787
- Irbp18: enables, IPI with crc PMID:23661758
- Vps4: enables, IPI with Vps2 PMID:19079254; IPI with Vps2 PMID:38944040
- dpr3: enables, IPI with dpr7 PMID:23827685; IPI with DIP-theta PMID:23827685; IPI with DIP-eta PMID:23827685
- Pif1B: enables, IPI with Eip63E PMID:12782278
- Taf11: enables, IPI with Taf13 PMID:14605208; IPI with NC2beta PMID:14605208; IPI with Taf13 PMID:37061542
- CG2129: enables, IPI with CG13151 PMID:14605208; IPI with CG13151 PMID:38944040
- dos: enables, IPI with drk PMID:12128212; IPI with drk PMID:35952612
- His2A:CG33823: enables, IPI with cid PMID:17676993
- Pef: enables, IPI with UniProtKB:Q9NHP2 PMID:16698022
- Appl: enables, IPI with Aplip1 PMID:11912189; IPI with UniProtKB:Q9ERE9 PMID:11912189; IPI with X11L PMID:11912189; IPI with Fas2 PMID:15976083; 2 more
- CycJ (Cyclin J): enables, IPI with Cdk2 PMID:14613974; IPI with Cdk2 PMID:16603075; IPI with Cdk2 PMID:19079254; IPI with Cdk2 PMID:7809159
- HDAC1: enables, IPI with E(z) (occurs in ESC/E(Z) complex) PMID:11124122; IPI with esc (occurs in ESC/E(Z) complex) PMID:11124122; IPI with Caf1-55 (occurs in ESC/E(Z) complex) PMID:11124122; IPI with E(z) (occurs in ESC/E(Z) complex) PMID:12533794; 8 more
- AGO3: enables, IPI with tud PMID:19959991; IPI with papi (occurs in P granule) PMID:21447556
- CG34324: enables, IPI with CG34026 PMID:38944040
- Rcd4: enables, IPI with ana3 PMID:32543652
- fipi: enables, IPI with Fas2 PMID:23827685
- PAN2: enables, IPI with PAN3 PMID:14605208; IPI with gw PMID:21981923; IPI with PAN3 PMID:24880343; IPI with Gyf PMID:31114929; 1 more
- Srp14: enables, IPI with Srp9 PMID:37061542; IPI with Srp9 PMID:38944040
- ave: enables, IPI with cnk (occurs in cytoplasm; occurs in plasma membrane) PMID:16600911; IPI with cnk (occurs in cytoplasm; occurs in plasma membrane) PMID:18287031; IPI with UniProtKB:Q8WXI2 PMID:18287031
- Cbp80 (cap binding protein 80): enables, IPI with Ubx PMID:16455680
- PXo: enables, IPI with Cka PMID:37138087; IPI with Pp2A-29B PMID:37138087
- ric8a: enables, IPI with Frq2 PMID:25074811
- trp: enables, IPI with Trpgamma PMID:10896160; IPI with inaF-B PMID:17968007; IPI with inaD PMID:21703451; IPI with inaD PMID:26853938; 2 more
- wls: enables, IPI with Vps35 PMID:18160348
- mth: enables, IPI with sun PMID:15133470; IPI with eys PMID:19672878; IPI with SP PMID:19672878
- eIF5B: enables, IPI with vas PMID:10678180
- TAF1B: enables, IPI with udd PMID:24436420; IPI with Polr1B PMID:24436420
- SP: enables, IPI with mth PMID:19672878
- CG42495: enables, IPI with Ugalt PMID:37061542
- CG5674: enables, IPI with D PMID:37061542
- sktl: enables, IPI with ash2 (occurs in embryo) PMID:15280236
- Ack: enables, IPI with dock PMID:11773052; IPI with SH3PX1 PMID:11773052; IPI with drk PMID:22615583; IPI with dock PMID:23562806; 1 more
- Drat: enables, IPI with Hex-A PMID:37061542
- His2A:CG33847: enables, IPI with cid PMID:17676993
- His4:CG33871 (histone H4): enables, IPI with asf1 PMID:10591219; IPI with UniProtKB:Q92831 PMID:16322561; IPI with UniProtKB:Q92831 PMID:16415179; IPI with UniProtKB:O94267 PMID:18579787
- TfIIEalpha: enables, IPI with TfIIEbeta PMID:14605208; IPI with TfIIEbeta PMID:37061542; IPI with TfIIEbeta PMID:38944040
- mei-217: enables, IPI with rec PMID:23224558
- H: enables, IPI with asf1 PMID:17925233
- CG4622: enables, IPI with CG11454 PMID:14605208
- Mcm3: enables, IPI with Mcm5 (occurs in chromatin) PMID:11726693; IPI with Mcm5 (occurs in chromatin) PMID:21378962; IPI with Mcm5 (occurs in chromatin) PMID:38944040
- Gem3: enables, IPI with Smn PMID:14605208; IPI with Smn PMID:19023405; IPI with Smn PMID:38944040
- sun: enables, IPI with mth PMID:15133470; IPI with ATPsyndelta PMID:37061542; IPI with ATPsyndelta PMID:38944040
- Syt1: enables, IPI with stnB PMID:11069931; IPI with stnA PMID:11069931; IPI with stnA (occurs in synaptic vesicle) PMID:11069931; IPI with stnB (occurs in synaptic vesicle; occurs in plasma membrane) PMID:11069931

GO term: protein binding
Binding to a protein.
Identifier: GO:0005515
Synonyms: protein amino acid binding
Parent terms: is a binding
Child terms with annotated genes: SNARE binding (45); G-protein alpha-subunit binding (5); p53 binding (6); opsin binding (2); signaling receptor binding (213); calmodulin binding (34); lamin binding (3); beta-catenin binding (13); cytoskeletal protein binding (345); transcription factor binding (147); Wnt-protein binding (18); growth factor binding (6); enzyme binding (443); protein domain specific binding (72); cytokine binding (14); clathrin binding (13); cyclin binding (5); GTP-dependent protein binding (3); heat shock protein binding (44); translation initiation factor binding (25); G-protein beta-subunit binding (4); ubiquitin-like protein binding (37); GTPase activating protein binding (8); apolipoprotein binding (3); co-receptor binding (1); histone binding (57); identical protein binding (188); ATP-dependent protein binding (2); SMC family protein binding (1); proteoglycan binding (4); phosphatidylinositol 3-kinase binding (5); insulin binding (2); insulin receptor substrate binding (1); transmembrane transporter binding (5); S100 protein binding (1); alpha-catenin binding (2); dynein light chain binding (17); dynein heavy chain binding (22); dynein intermediate chain binding (34); SMAD binding (9); virion binding (2); protein dimerization activity (337); calcium-dependent protein binding (1); cell adhesion molecule binding (81); protein kinase A binding (11); protein-folding chaperone binding (49); phosphoprotein binding (17); misfolded protein binding (6); dynein light intermediate chain binding (20); translation elongation factor binding (2); proline-rich region binding (1); 14-3-3 protein binding (4); hedgehog family protein binding (4); scaffold protein binding (3); cullin family protein binding (18); SOCS family protein binding (1); modification-dependent protein binding (23); glycosylated region protein binding (1); extracellular matrix protein binding (2); splicing factor binding (1)
